Organism: Candida albicans SC5314
Source: Gene Ontology annotations
Aspect: biological process
Evidence codes: IBA biological aspect of ancestor; IEA electronic annotation; IMP mutant phenotype

Genes annotated directly (16):
- RSR1 (Ras family GTPase): acts upstream of or within, IMP PMID:33051364
- YPT72 (Rab family GTPase): acts upstream of or within, IMP PMID:19364843
- VPS11 (tethering complex subunit): acts upstream of or within, IMP PMID:12796286; IMP PMID:16215175 | involved in, IBA
- NBP2 (Nbp2p): acts upstream of or within, IMP PMID:20383711
- VPH1 (H(+)-transporting V0 sector ATPase subunit a): acts upstream of or within, IMP PMID:23316054
- VPS4 (AAA family ATPase): acts upstream of or within, IMP PMID:17506830 | involved in, IBA
- PEP3 (tethering complex subunit): involved in, IBA
- VPS34 (phosphatidylinositol 3-kinase): acts upstream of or within, IMP PMID:11065354; IMP PMID:11223944; IMP PMID:15632428
- CAALFM_C602720CA (uncharacterized protein): involved in, IBA
- VPS51 (Vps51p): acts upstream of or within, IMP PMID:19700637
- CAALFM_C603520CA (uncharacterized protein): involved in, IBA
- ABG1 (Abg1p): acts upstream of or within, IMP PMID:15947201
- FAB1 (1-phosphatidylinositol-3-phosphate 5-kinase): acts upstream of or within, IMP PMID:12117957 | involved in, IBA
- WAL1 (actin-binding protein): acts upstream of or within, IMP PMID:15075276
- BOI2 (Boi2p): acts upstream of or within, IMP PMID:20402797
- MCP1: acts upstream of or within, IMP PMID:33633712

Genes annotated directly: acts upstream of or within, IEA (4):
- AUT7 (ubiquitin-like protein)
- BPH1 (Bph1p)
- CAALFM_C305430WA (uncharacterized protein)
- CAALFM_C703860WA (proteinase B)

Further genes annotated to more specific terms (39):
ATG13, RAD53, CAALFM_C402670WA, CAALFM_C200870WA, CAALFM_C405350WA, APG7, VAC8, CAALFM_C302930WA, YPT31, VPS41, VAC7, YPT1, CAALFM_C402950CA, YKT6, ATG1, CAALFM_C210470CA, ATG11, SPO72, PEP7, ATG12, CAALFM_C103330CA, ATG5, ATG18, VAM3, VPS1,
SHP1, VPS16, VAM6, VRP1, ATG17, CAALFM_CR06520CA, ATG9, CAALFM_CR03220CA, CAALFM_C100860WA, YPT53, CAALFM_C402340WA, SAC1, MEC1, CAALFM_C112150CA

GO term: vacuole organization
A process that is carried out at the cellular level which results in the assembly, arrangement of constituent parts, or disassembly of a vacuole.
Identifier: GO:0007033
Synonyms: vacuole organisation
Parent terms: is a organelle organization
Child terms with annotated genes: vacuole inheritance (8); lytic vacuole organization (1); vacuole fusion (9); autophagosome organization (28)
